ZNF200 human tf ARCHS4 coexpression
Homo sapiens, Enrichr library ARCHS4 TFs Coexp

Set type: genes whose expression correlates most with the named gene across public RNA-seq samples
Resource: http://amp.pharm.mssm.edu/archs4

Genes (299):
RAD51D, TMEM212, L2HGDH, ACOXL, ZNF506, ZNF70, C5AR2, MYO15A, FBXW10, ARHGAP28, ZNF445, STOML1, REXO1L8P, PEX26, DOCK8-AS1, RP11-574M7.1, ATXN3, RPL21P123, UGGT2, RILPL2, C2orf81, TRIM72, RP11-507M3.1, TMEM182, IGFL4,
MGAT4C, CFAP97D1, AC083899.1, RP11-124L9.2, FBXO15, ASPA, GEMIN6, ZNF169, RRP12, ROCK1P1, PCDHA4, GLIPR1L2, NPAP1P2, AC156455.2, BNIP3P37, CFAP92, CLN5, WHAMMP3, ZNF519, ADM2, RP11-308D16.2, ZNF333, ZNF37A, CHRM5, KYNU,
DYNAP, ZDHHC15, MTRFR, PPIAL4G, SLC9A4, RP11-10O17.1, ZNF788P, ACOT11, ACBD7, ENTREP3, KLF8, ZNF670-ZNF695, ZNF283, SPATA6L, TEX9, S100PBP, TTC34, HCAR1, XXBAC-BCX105G6.12, CYB5R4, PGBD4, MORC4, B4GALNT2, ZNF264, SNRPEP6,
KIAA2012, AP002962.1, OLA1P3, SZT2, FAM47E, FGF13, KCNV1, SFXN2, CIMIP5, ZNF562, RP11-749H20.3, ANAPC15, CYSLTR1, MXRA5Y, ALG11, CCDC169, HERC2P5, ACTG1P9, WTIP, P2RX5-TAX1BP3, GSTO2, RASGRP3, ZC3H11D, FAM221A, RP5-1000K24.2,
ORC4, ATP1A4, GOLGA8IP, CYP46A1, ASB3, GNRHR2, C12orf60, FSIP2, ADAMTS4, LRRC74B, ALPK1, OR7D2, STK33, SULT1B1, ADAM32, AC008072.1, TMEM213, OR11A1, FRK, KCNE1, EFCAB3, MIPOL1, RP5-1063M23.3, EFCAB6, TOGARAM2,
CCDC144A, LCLAT1, TSLIG3C, AL023806.1, TCAF2, CFAP69, TEX35, RP11-347C12.3, ZNF891, RP11-44F14.1, GCM1, FUT2, MPLKIP, AKR1B15, HELB, ZNF554, ABRAXAS1, NMNAT1, TPH2, XKR9, CFAP418, RP11-536C10.3, ADAMTSL3, SRD5A1, GADL1,
RPAP2, MCF2L2, CAPS2, ZNF716, TMEM116, FAM241A, ASTN2, WDPCP, XPNPEP3, RP11-153M7.3, NOPCHAP1, CECR7, RP11-153I24.5, ZNF26, LRRC36, TIGD1, CTD-2542C24.2, FBXO24, SCLY, RP11-584P21.4, IZUMO2, TMEM192, FAM228B, DDX50P1, CRYBB2P1,
RASEF, ESCO2, FTO, KCP, LMO7DN, TRAPPC3L, RP5-961K14.2, ZBTB8B, GALR1, RP11-74M13.4, CCNB3P1, NPFFR1, APOL4, CYP27C1, HNRNPA1P54, MTO1, PDE11A, RPL23AP87, RAET1E, CSAD, C4BPB, RP11-484L7.2, C2orf92, LINC02898, OPHN1,
C2CD3, ERVW-1, C15orf40, CALCRL, RP11-307A17.2, SCIMP, REXO1L1P, CHST6, NANOGNB, PARP15, SHISA9, LDHAL6CP, METTL2B, ABCA9, ZNF383, INSRR, HTRA4, CTD-2554C21.2, CYB5R5, HOOK3, GTF2IP11, METTL21A, KLRD1, ZNF713, ZNF675,
SLC51A, ATP6AP1L, EIF5AP2, HINFP, GLB1L3, RP11-455G16.1, INTU, KIR3DX1, F2RL3, RAET1K, SEPTIN14, LRRC57, TTC7B, TPTE2P2, NXNL2, SLC35E3, SH2D6, PGLYRP3, HERC2P8, CA5A, CDKL5, CCDC30, MYLK3, ZNF471, PKD1L2,
RPS6KA5, ABCC9, ZNF548, AS3MT, ITIH5, CTD-2272G21.2, VWFP1, INO80C, TCEANC2, BTBD7P1, SPRYD4, SPINK9, TMC2, SLC14A2, SPC25, ORC6, CMC2, ZNF37BP, TLCD2, GPR137C, CCDC125, KIAA1328, CMSS1, PCSK5, PPP5D1P,
PSPN, HTN1, ZNF850, DELEC1, ZNF793, SLFN12L, CCDC122, AP4S1, EFCAB12, MYO3B, RP11-367E12.4, AC073333.1, EPPIN, LHFPL5, CHRNA7, BCAS4, ANKRD20A19P, HLA-L, XRCC2, POTEC, AC073065.3, AC024560.3, C4orf36, DMAC2L
